GO term: imidazoleglycerol-phosphate synthase activity
Species: Arabidopsis thaliana
Database: Gene Ontology annotations
Description: Catalysis of the reaction: phosphoribulosylformimino-AICAR-P + L-glutamine = D-erythro-imidazole-glycerol-phosphate + aminoimidazole carboxamide ribonucleotide + L-glutamate + 2 H+.
Identifier: GO:0000107
Synonyms: imidazole glycerol phosphate synthase activity; imidazoleglycerol phosphate synthase activity
Parent terms: is a pentosyltransferase activity
Aspect: molecular function
Evidence codes: IBA biological aspect of ancestor; IEA electronic annotation

Genes annotated directly (1):
- AT-HF (HIS HF): enables, IEA; IBA
